Gene list: TEC
Organism: Homo sapiens
Source: Harmonizome dataset KEA Substrates of Kinases
Set type: kinase
Association: substrate-kinase associations from low-throughput or high-throughput phosphoproteomics data
Measurement: association by data aggregation
tec protein tyrosine kinase. The protein encoded by this gene belongs to the Tec family of non-receptor protein-tyrosine kinases containing a pleckstrin homology domain. Tec family kinases are involved in the intracellular signaling mechanisms of cytokine receptors, lymphocyte surface antigens, heterotrimeric G-protein coupled receptors, and integrin molecules. They are also key players in the regulation of the immune functions. Tec kinase is an integral component of T cell signaling and has a distinct role in T cell activation. This gene may be associated with myelodysplastic syndrome. [provided by RefSeq, Jul 2008] (NCBI Entrez Gene Database, 7006)
Link: http://www.ncbi.nlm.nih.gov/gene/7006

Genes (13):
KIT, BDP1, PTPN18, TEK, ITK, BTK, BMX, FGF2, JAK1, TP53, EMB, TEC, JAK2
